Organism: Canis lupus familiaris
Source: Gene Ontology annotations
Aspect: biological process
Evidence codes: IEA electronic annotation

Genes annotated directly: involved in, IEA (4):
GRB10 MT-III PRKD2 PRKCB

GO term: positive regulation of vascular endothelial growth factor receptor signaling pathway
Any process that activates or increases the frequency, rate or extent of vascular endothelial growth factor receptor signaling pathway activity.
Identifier: GO:0030949
Synonyms: positive regulation of vascular endothelial growth factor receptor signalling pathway; positive regulation of VEGF receptor signaling pathway; positive regulation of VEGF receptor signalling pathway; up regulation of vascular endothelial growth factor receptor signaling pathway; up-regulation of vascular endothelial growth factor receptor signaling pathway; upregulation of vascular endothelial growth factor receptor signaling pathway
Parent terms: is a positive regulation of signal transduction; is a regulation of vascular endothelial growth factor receptor signaling pathway
Regulates: positively regulates vascular endothelial growth factor receptor signaling pathway
